acetoacetate-CoA ligase activity
Macaca mulatta, Gene Ontology annotations

Catalysis of the reaction: acetoacetate + ATP + CoA = acetoacetyl-CoA + AMP + diphosphate + H+.

Identifier: GO:0030729
Synonyms: acetoacetyl-CoA synthetase activity
Parent terms: is a CoA-ligase activity
Aspect: molecular function
Evidence codes: IBA biological aspect of ancestor; IEA electronic annotation

Genes annotated directly (1):
- AACS (acetoacetyl-CoA synthetase): enables, IEA; IBA
